# multivesicular body-lysosome fusion

Organism: Dictyostelium discoideum
Source: Gene Ontology annotations
Aspect: biological process
Evidence codes: IMP mutant phenotype

The organelle membrane fusion process in which the membrane of a multivesicular body fuses with a lysosome to create a hybrid organelle.

Genes annotated directly (1):
- prpf4B (DYRK family protein kinase): acts upstream of or within, IMP PMID:40531620

Identifier: GO:0061763
Synonyms: fusion of multivesicular body to lysosome; fusion of MVB to lysosome; MVB-lysosome fusion
Parent terms: is a vesicle fusion; is a lysosomal membrane organization; part of endosome to lysosome transport via multivesicular body sorting pathway
